TRIM68 (Homo sapiens): relations recorded in curated interaction databases

TRIM68 interacts with ACRV1 (BioGRID) [PMID 33961781]; AGFG2 (IntAct/BioGRID) [PMID 28514442, 33961781]; AHDC1 (IntAct/BioGRID) [PMID 28514442, 33961781]; APOC4 (BioGRID) [PMID 33961781]; AR (BioGRID) [PMID 18451177]; ARHGAP17 (BioGRID) [PMID 33961781]; AUNIP (IntAct/BioGRID) [PMID 28514442, 33961781]; BTN1A1 (BioGRID) [PMID 24999993]; BTN3A1 (BioGRID) [PMID 33961781]; BTN3A3 (BioGRID) [PMID 33961781]; C1QTNF7 (BioGRID) [PMID 33961781]; C1orf105 (IntAct/BioGRID) [PMID 28514442, 33961781]; C1orf21 (BioGRID) [PMID 33961781]; CCK (BioGRID) [PMID 33961781]; CCL16 (BioGRID) [PMID 33961781]; CCN2 (IntAct/BioGRID) [PMID 28514442, 33961781]; CCN5 (IntAct/BioGRID) [PMID 26186194, 28514442, 33961781]; CCT2 (BioGRID) [PMID 33961781]; CCT3 (BioGRID) [PMID 33961781]; CCT4 (BioGRID) [PMID 33961781]; CCT5 (BioGRID) [PMID 33961781]; CCT6A (BioGRID) [PMID 33961781]; CCT6B (BioGRID) [PMID 33961781]; CCT7 (BioGRID) [PMID 33961781]; CCT8 (BioGRID) [PMID 33961781].
TRIM68 interacts with CD6 (BioGRID) [PMID 33961781]; COLEC11 (IntAct/BioGRID) [PMID 26186194, 28514442, 33961781]; COLQ (IntAct/BioGRID) [PMID 28514442, 33961781]; CPXM2 (BioGRID) [PMID 33961781]; CRELD1 (BioGRID) [PMID 33961781]; CUL3 (BioGRID) [PMID 35563538]; DISC1 (IntAct/BioGRID) [PMID 32296183]; DMRT1 (BioGRID) [PMID 33961781]; ECM1 (BioGRID) [PMID 33961781]; FAM163A (BioGRID) [PMID 33961781]; FAM20C (BioGRID) [PMID 32149426]; FBLN5 (BioGRID) [PMID 33961781]; FBN2 (BioGRID) [PMID 33961781]; FOLR3 (BioGRID) [PMID 33961781]; FREM2 (BioGRID) [PMID 33961781]; FZD7 (BioGRID) [PMID 33961781]; GCNT2 (IntAct/BioGRID) [PMID 26186194, 28514442, 33961781]; GJA3 (BioGRID) [PMID 33961781]; GNRH1 (IntAct/BioGRID) [PMID 28514442, 33961781]; GPC3 (BioGRID) [PMID 33961781]; GPS2 (IntAct/BioGRID) [PMID 26186194, 28514442, 33961781]; GRAP2 (IntAct/BioGRID) [PMID 26186194, 28514442, 33961781]; HGFAC (BioGRID) [PMID 33961781]; HNRNPL (BioGRID) [PMID 24999993]; HOXA9 (BioGRID) [PMID 33961781].
TRIM68 interacts with HSP90B1 (BioGRID) [PMID 24999993]; HUNK (IntAct) [PMID 35914814]; IFI30 (IntAct/BioGRID) [PMID 26186194, 28514442, 33961781]; IGLL5 (IntAct/BioGRID) [PMID 28514442]; INCA1 (IntAct/BioGRID) [PMID 32296183]; KAT5 (BioGRID) [PMID 18451177]; KHDRBS1 (BioGRID) [PMID 33961781]; KIF14 (BioGRID) [PMID 31586073]; KRTAP13-2 (IntAct/BioGRID) [PMID 32296183]; KRTAP13-3 (IntAct/BioGRID) [PMID 32296183]; LAMB2 (BioGRID) [PMID 33961781]; LENG1 (IntAct/BioGRID) [PMID 26186194, 28514442, 33961781]; LNX1 (IntAct/BioGRID) [PMID 32296183]; LOXL1 (BioGRID) [PMID 33961781]; LTBP2 (BioGRID) [PMID 33961781]; LZTFL1 (IntAct/BioGRID) [PMID 32296183]; MMAB (BioGRID) [PMID 33961781]; MMP28 (IntAct/BioGRID) [PMID 26186194, 28514442, 33961781]; NLRP1 (BioGRID) [PMID 24999993]; NRP2 (BioGRID) [PMID 33961781]; NTF4 (IntAct/BioGRID) [PMID 26186194, 28514442, 33961781]; NUDCD1 (IntAct) [PMID 29021621]; NUDT16L1 (IntAct/BioGRID) [PMID 32296183]; P3H1 (BioGRID) [PMID 33961781]; PGLYRP3 (BioGRID) [PMID 33961781].
TRIM68 interacts with PILRA (IntAct/BioGRID) [PMID 26186194, 28514442, 33961781]; PLPP1 (IntAct/BioGRID) [PMID 28514442, 33961781]; POLR2G (IntAct/BioGRID) [PMID 32296183]; PRELP (IntAct/BioGRID) [PMID 26186194, 28514442, 33961781]; PRSS48 (IntAct/BioGRID) [PMID 26186194, 28514442, 33961781]; RAI1 (BioGRID) [PMID 33961781]; RBM38 (BioGRID) [PMID 33961781]; REL (IntAct/BioGRID) [PMID 32296183]; SCAF4 (BioGRID) [PMID 33961781]; SFN (IntAct) [PMID 36931259]; SFPQ (BioGRID) [PMID 33961781]; SMR3A (IntAct/BioGRID) [PMID 28514442, 33961781]; STUB1 (BioGRID) [PMID 33961781]; TCF4 (IntAct/BioGRID) [PMID 32296183]; TCP1 (BioGRID) [PMID 33961781]; TCTN3 (BioGRID) [PMID 33961781]; TEPSIN (IntAct/BioGRID) [PMID 32296183]; TFG (BioGRID) [PMID 24999993]; THSD4 (BioGRID) [PMID 33961781]; TJP1 (BioGRID) [PMID 33961781]; TMEM139 (IntAct/BioGRID) [PMID 26186194, 28514442, 33961781]; UBE2D3 (BioGRID) [PMID 15601779]; UBE2U (IntAct/BioGRID) [PMID 19690564]; VEGFB (IntAct/BioGRID) [PMID 26186194, 28514442, 33961781]; VIM (BioGRID) [PMID 24999993].
TRIM68 interacts with YWHAE (IntAct) [PMID 36931259]; ZBTB42 (IntAct/BioGRID) [PMID 32296183].